Organism: Rattus norvegicus
Source: Gene Ontology annotations
Aspect: biological process
Evidence codes: IDA direct assay; IEP expression pattern; IMP mutant phenotype; ISO sequence orthology

Genes annotated directly (5):
- Stx12 (syntaxin 12): involved in, IDA (occurs in brain) PMID:17004320; IMP (occurs in brain) PMID:17004320
- Stx6 (syntaxin 6): involved in, IDA (occurs in brain) PMID:17004320; IMP (occurs in brain) PMID:17004320
- Stx7 (syntaxin 7): involved in, ISO
- Vamp4 (vesicle-associated membrane protein 4): involved in, IDA (occurs in brain) PMID:17004320; IMP (occurs in brain) PMID:17004320; IDA (occurs in cerebellum) PMID:26607000; IDA (occurs in hippocampal formation) PMID:26607000; 4 more
- Vti1a (vesicle transport through interaction with t-SNAREs 1A): involved in, IDA (occurs in brain) PMID:17004320; IMP (occurs in brain) PMID:17004320

GO term: synaptic vesicle to endosome fusion
Fusion of a synaptic vesicle with an endosome.
Identifier: GO:0016189
Parent terms: is a endosome organization; is a organelle fusion; part of synaptic vesicle endosomal processing
